Compound: PD226204
Species: Homo sapiens
Database: Probes & Drugs

Targets (7):
- CYP3A4 (cytochrome P450 family 3 subfamily A member 4): biochemical pActivity 6.0
- CYP2C19 (cytochrome P450 family 2 subfamily C member 19): biochemical pActivity 5.55
- CYP2D6 (cytochrome P450 family 2 subfamily D member 6 (gene/pseudogene)): biochemical pActivity 5.6
- DNAB: biochemical pActivity 4.25
- TSHR (thyroid stimulating hormone receptor): biochemical pActivity 6.5
- CYP1A2 (cytochrome P450 family 1 subfamily A member 2): biochemical pActivity 4.8
- CYP2C9 (cytochrome P450 family 2 subfamily C member 9): biochemical pActivity 5.05
